IL21-related infantile inflammatory bowel disease
Homo sapiens, Orphanet rare diseases and associated genes

A rare autosomal recessive primary immunodeficiency characterized by infancy onset of severe inflammatory bowel disease with life-threatening diarrhea and failure to thrive, oral aphthous ulcers, and recurrent severe upper and lower respiratory tract infections with finger clubbing. Laboratory examination reveals increased IgE and decreased IgG levels, as well as reduced numbers of circulating CD19+ B-cells including IgM+ naive and class-switched IgG memory B-cells, with a concomitant increase in transitional B-cells, while T-cell numbers and function are normal.

Identifier: ORPHA:477661
Parent terms: is a Rare non-syndromic inflammatory bowel disease; is a Combined immunodeficiency with low B cells and hypogammaglobulinemia

Associated genes (1):
- IL21 (interleukin 21): disease-causing germline mutation(s), PMID:19890111 PMID:24746753
